Gene list: gas2l1
Species: Homo sapiens
Database: Harmonizome dataset GeneRIF Biological Term Annotations
Description: growth arrest-specific 2 like 1. This gene encodes a member of the growth arrest-specific 2 protein family. This protein binds components of the cytoskeleton and may be involved in mediating interactions between microtubules and microfilaments. Alternate splicing results in multiple transcript variants. A pseudogene of this gene is found on chromosome 9. [provided by RefSeq, Jul 2013] (NCBI Entrez Gene Database, 10634)
Set type: biological term
Association: gene-biological term associations from literature-supported statements describing functions of genes
Measurement: association by literature curation

Genes (2):
- GAS2L1 (growth arrest specific 2 like 1)
- GAS2L2 (growth arrest specific 2 like 2)
